Gene set: Hyperlysinemia
Species: Homo sapiens
Database: Harmonizome dataset DISEASES Text-mining Gene-Disease Association Evidence Scores 2025
Description: An amino acid metabolic disorder that involves an abnormal increase of lysine in the blood. (Human Disease Ontology, DOID_9274)
Set type: disease
Association: gene-disease associations from automated text-mining of biomedical literature
Measurement: association by text-mining

Genes (67):
AASS NADK2 DECR1 VN1R4 VN1R2 PTPRZ1 PIPOX SUOX SLC7A7 GCDH TAS2R16 ALDH7A1 MECR TSPAN12 ZNF677 PRODH ALDH4A1 DECR2 DHTKD1 PC ADAMTSL4 CA5A CADPS2 NAGS HMGCL
SLC25A29 OAT NDUFS6 NADK ABCD3 FEZF1 SLC7A9 SLC25A15 SDS PLA2G2C CYLC2 SLC3A1 ING3 ASS1 NANS GLUD1 TRAM1 CRYM ACADVL PAH ASL RESP18 PPIB MAT1A BCKDHB
ADAMTS10 THEMIS SMR3B DHPS PCCB OTC L2HGDH INO80 PTPN20 GSR ACADL SLC25A2 CCNQ AADAT PMCH PGD MDH2
